Organism: Homo sapiens
Source: GenCC gene-disease validity submissions

Genes (1):
- ERCC2 (ERCC excision repair 2, TFIIH core complex helicase subunit): definitive (autosomal recessive, ClinGen) PMID:7585650 PMID:7849702; strong (autosomal recessive, Genomics England PanelApp); strong (autosomal recessive, Labcorp Genetics (formerly Invitae)) PMID:9238033 PMID:19934020; definitive (autosomal recessive, Laboratory for Molecular Medicine); 2 more

Disease: xeroderma pigmentosum group D
Identifier: MONDO:0010212
